regulation of carbohydrate utilization
Candida tropicalis MYA-3404, Gene Ontology annotations

Any process that modulates the frequency, rate or extent of carbohydrate utilization.

Identifier: GO:0043610
Parent terms: is a regulation of response to nutrient levels
Regulates: regulates carbohydrate utilization
Aspect: biological process
Evidence codes: IEA electronic annotation

Genes annotated directly (2):
- CTRG_00389 (uncharacterized protein): acts upstream of or within, IEA
- NGS1 (Ngs1p): acts upstream of or within, IEA
